Organism: Homo sapiens
Source: Harmonizome dataset COMPARTMENTS Text-mining Protein Localization Evidence Scores
Set type: cellular component
Association: protein-cellular component associations from automated text-mining of biomedical literature
Measurement: association by text-mining

Genes (31):
REC8, SMC1B, STAG3, SPO11, RAD21, ESPL1, STAG1, SYCP1, PRDM9, SKIC8, HORMAD1, MAD2L1P1, NIPBL, SGO1, SGO2, MAD2L1, SYCP3, MAD2L2, STAG2, SMC3, SMC1A, MSH4, SMC5, BRD4, PTTG1,
CENPE, BUB1, NUMA1, CDC20, LGALS4, PLK1

Gene list: meiotic cohesin complex
A cohesin complex that mediates sister chromatid cohesion during meiosis; has a subunit composition distinct from that of the mitotic cohesin complex. (Gene Ontology, GO_0030893)
